# SPT3 (transcriptional regulator SPT3)

Organism: Saccharomyces cerevisiae
Source: TFLink, small-scale evidence

Targets (1):
- SER3 (phosphoglycerate dehydrogenase SER3): northern blot [Yeastract]; PMID 24170807, 16291644
